Gene list: GOBP_POSITIVE_REGULATION_OF_SODIUM_ION_TRANSMEMBRANE_TRANSPORT
Species: Mus musculus
Database: MSigDB 2026.2.Mm, GO biological process
Description: positive regulation of sodium ion transmembrane transport
Exact source: GO:1902307

Members (25):
- Wnk2 (WNK lysine deficient protein kinase 2)
- Stk39 (serine/threonine kinase 39)
- Scn1b (sodium channel, voltage-gated, type I, beta)
- Fxyd4 (FXYD domain-containing ion transport regulator 4)
- Gper1 (G protein-coupled estrogen receptor 1)
- Fxyd6 (FXYD domain-containing ion transport regulator 6)
- Fgf13 (fibroblast growth factor 13)
- Kif5b (kinesin family member 5B)
- Tesc (tescalcin)
- Fxyd7 (FXYD domain-containing ion transport regulator 7)
- Atp1b1 (ATPase, Na+/K+ transporting, beta 1 polypeptide)
- Dnm2 (dynamin 2)
- Nos1 (nitric oxide synthase 1, neuronal)
- Fxyd2 (FXYD domain-containing ion transport regulator 2)
- Wnk3 (WNK lysine deficient protein kinase 3)
- Fxyd1 (FXYD domain-containing ion transport regulator 1)
- Fxyd3 (FXYD domain-containing ion transport regulator 3)
- Atp1b3 (ATPase, Na+/K+ transporting, beta 3 polypeptide)
- Ank3 (ankyrin 3, epithelial)
- Atp1b2 (ATPase, Na+/K+ transporting, beta 2 polypeptide)
- Prss8 (serine protease 8 (prostasin))
- Chp1 (calcineurin-like EF hand protein 1)
- Arf1 (ARF GTPase 1)
- Cnksr3 (Cnksr family member 3)
- Fxyd5 (FXYD domain-containing ion transport regulator 5)
